carnitine metabolic process
Homo sapiens, miEAA, miRPathDB GO Biological process mature

microRNAs (1):
- hsa-miR-33a-5p
